Organism: Homo sapiens
Source: SynGO expert annotations, shown on human orthologs

Genes annotated directly (1):
- LAMB2 (laminin subunit beta 2): (Intact tissue, Cultured neurons, Genetic transformation, Antibody, Electron Microscopy, Confocal, Western blot, Biochemical fractionation) PMID 17189701

Synaptic term: structural constituent of synapse-associated extracellular matrix
Identifier: GO:0150043
Parent terms: under synapse organization
